# export across plasma membrane

Organism: Danio rerio
Source: Gene Ontology annotations
Aspect: biological process
Evidence codes: IEA electronic annotation

The directed movement of some substance from inside of a cell, across the plasma membrane and into the extracellular region.

Genes annotated directly (3):
- abcg2a (ATP-binding cassette, sub-family G (WHITE), member 2a): involved in, IEA
- abcg2c (ATP-binding cassette, sub-family G (WHITE), member 2c): involved in, IEA
- abcg2d (ATP binding cassette subfamily G member 2 (JR blood group)): involved in, IEA

Further genes annotated to more specific terms (12):
atp1a3a, atp1b2a, kcnd3, kcne4, mlnl, slc47a1, slc47a2.1, slc47a2.2, slc47a5, slc8a2b, slc8a3, xpr1b

Identifier: GO:0140115
Parent terms: is a transmembrane transport; is a export from cell
Child terms with annotated genes: sodium ion export across plasma membrane (2); potassium ion export across plasma membrane (2); sulfite export across plasma membrane (1); phosphate ion export across plasma membrane (1); calcium ion export across plasma membrane (3); xenobiotic detoxification by transmembrane export across the plasma membrane (4)
